Organism: Xenopus tropicalis
Source: Gene Ontology annotations
Aspect: biological process
Evidence codes: IBA biological aspect of ancestor

Genes annotated directly (2):
- nppb (natriuretic peptide B): involved in, IBA
- prcp (prolylcarboxypeptidase): involved in, IBA

Further genes annotated to more specific terms (3):
- adrb1 (adrenoceptor beta 1)
- adrb2 (adrenoceptor beta 2)
- LOC116412276

GO term: negative regulation of systemic arterial blood pressure
The process that reduces the force with which blood travels through the systemic arterial circulatory system.
Identifier: GO:0003085
Parent terms: is a negative regulation of blood pressure; part of regulation of systemic arterial blood pressure
Child terms with annotated genes: norepinephrine-epinephrine-mediated vasodilation involved in regulation of systemic arterial blood pressure (3)
